Gfi1 (growth factor independent 1 transcription repressor) (part 1 of 2)
Mus musculus, UniBind robust binding sites

Method: ChIP-seq peaks with a well-placed motif match, within 1000 bases of a transcription start site; from most of the collection's experiments

Genes with a site, most supported first (4860):
Sox17, Gm37587, ENSMUSG00000097797, Tcf24, Eya1, Terf1, Rdh10, Rpl7, Eloc, D030040B21Rik, Ly96, Adgrb3, Neurl3, Arid5a, Tmem131, Vwa3b, Nms, Tpp2, Stat1, Sumo1, Raph1, Klf7, Atic, Plcd4, Cul3,
Dock10, Dner, Mir5126, Slc16a14, ENSMUSG00000094834, Itm2c, Lrrfip1, Per2, Farp2, Thap4, Atg4b, Macir, Gm53038, Clasp1, Mgat5, Camsap2, Nek7, Rgs18, Colgalt2, Gm15479, Tor3a, Prrc2c, Gorab, Kifap3, Atp1b1,
Mpzl1, Alyref2, ENSMUSG00000091993, ENSMUSG00000094668, Pigm, ENSMUSG00000104351, Parp1, Lbr, Tlr5, Taf1a, Bpnt1, Spata17, Gpatch2, Flvcr1, Syt14, Gm32250, Ulbp1, Gm48614, Utrn, Mical1, Nr2e1, Ostm1, Qrsl1, Rtn4ip1, Nus1,
Tbc1d32, Gcc2, Septin10, Sowahc, Psap, Sgpl1, Tspan15, Vps26a, Arid5b, ENSMUSG00000055872, Icosl, ENSMUSG00000112433, 2610008E11Rik, Bsg, Plppr3, 2310011J03Rik, Adat3, Scamp4, Lmnb2, Sgta, Dapk3, ENSMUSG00000112110, Tcp11l2, ENSMUSG00000054027, Gas2l3,
Actr6, Cdk17, ENSMUSG00000089146, Poc1b, Dusp6, Gm34921, Zdhhc17, Osbpl8, Mars1, ENSMUSG00000040195, ENSMUSG00000087163, Ptges3, Rps26, Tespa1, Rnf185, 8430429K09Rik, Polm, Pold2, Nudcd3, A730071L15Rik, Fignl1, 4933406G16Rik, Tmem17, Commd1, Commd1b,
Xpo1, Pus10, Pex13, Rel, ENSMUSG00000032985, Ccdc88a, Sptbn1, ENSMUSG00000085772, Ublcp1, Havcr2, Mrnip, Ltc4s, Trappc2b, Ube2b, Gm12204, Uqcrq, Rapgef6, Cdc42se2, Hint1, Gm2a, Slc36a3os, Nlrp3, Alkbh5, Shmt1, Trpv2,
Trim16, ENSMUSG00000087003, Chd3, Cyb5d1, Naa38, Polr2a, Spns2, Mir22hg, Pitpna, Ywhae, Fam222b, Ift20, Tnfaip1, Tmem97, Nf1, Rnf135, Slfn3, Taf15, Ggnbp2, Hlf, Nme2, Nme1, Nme1-nme2, Ankrd40, Cacna1g,
Abi3, Gngt2, Snx11, Nfe2l1, Sp2, ENSMUSG00000085586, ENSMUSG00000093004, Psmb3, Gm22059, Stat5b, Mlx, Cntnap1, Ccr10, Rundc1, Gm27029, Ptges3l, ENSMUSG00000065251, ENSMUSG00000065944, Arl4d, Dhx8, Etv4, 4930417O22Rik, Itga2b, Dcakd, ENSMUSG00000081513,
Map3k3, Limd2, ENSMUSG00000075480, Pecam1, Milr1, Gm11722, Helz, ENSMUSG00000059706, Map2k6, Cd300lb, Trim80, Grb2, Birc5, ENSMUSG00000085434, Chmp6, Arhgdia, ENSMUSG00000102881, Cd7, Sectm1b, Ogfod3, Hexd, Gm26520, Pomc, Adcy3, Wdcp,
Mycn, Slc66a3, Gm49326, Gm20208, Bzw2, Scin, Dock4, Eapp, ENSMUSG00000096349, Fkbp3, Atl1, Map4k5, Arid4a, 3110056K07Rik, Trmt5, Slc38a6, Syne2, Plekhg3, Tmem229b, Rad51b, Zfyve26, Gm30025, Dpf3, Papln, Nek9,
Irf2bpl, Vipas39, Gtf2a1, Nrde2, Gm10433, Gm48296, Dglucy, Slc24a4, Gm16339, Lgmn, Papola, Cdc42bpb, ENSMUSG00000113830, Brf1, ENSMUSG00000076688, ENSMUSG00000094787, Zfp386, Gdi2, Ggps1, Arid4b, Inhba, Rala, ENSMUSG00000113528, Yae1d1, Gm48778,
Stard3nl, Gm42683, Zscan26, Prss16, Abt1, H3c7, H3c6, H1f4, Hfe, Aldh5a1, ENSMUSG00000086448, Sox4, Dusp22, Wrnip1, ENSMUSG00000114732, Txndc5, Gcnt2, ENSMUSG00000114662, Pak1ip1, A730081D07Rik, Tmem14c, Gm48570, Edn1, Tpmt, Kdm1b,
Ninj1, Nfil3, Faf2, Idnk, Gm48295, Ptch1, Gm17039, Gm28044, Zfp953, Cast, Ell2, ENSMUSG00000114125, Rfesd, ENSMUSG00000114554, Tmem167, Xrcc4, Atg10, Zfyve16, ENSMUSG00000113631, Iqgap2, Poc5, Ccdc125, Gm17160, Dimt1, Plpp1,
Gm48857, Il3ra, Gm48860, Saysd1, Ap3m1, Adk, Samd8, Zfp503, Il17rd, ENSMUSG00000057606, Ankrd28, Gm49029, Gnpnat1, Fermt2, Pip4p1, Oxa1l, Dcaf11, ENSMUSG00000053588, Tm9sf1, Gm49747, Pspc1, Eef1akmt1, 1700039M10Rik, Spata13, Spryd7,
Mir6541, Pinx1, Trim35, 1700001G11Rik, Bnip3l, Ebf2, ENSMUSG00000093744, Kctd9, Cdca2, 9930012K11Rik, Lpar6, Lrrc63, Lcp1, Zc3h13, Gpalpp1, Nufip1, Gm30246, Gm31072, 1700100I10Rik, Rap2a, Farp1, Gm54621, Rimoc1, Gm2093, Oxct1,
ENSMUSG00000087221, Tars1, Trio, Spag1, Zfp706, Gm26766, Azin1, Gm49077, Slc25a32, Dcaf13, Dscc1, Zhx2, Gm19510, ENSMUSG00000116498, ENSMUSG00000116289, Chrac1, Ptk2, Gm49066, Dennd3, ENSMUSG00000100880, Plec, Smpd5, Mroh1, Dgat1, Kifc2,
Zftraf1, 1110038F14Rik, Gm49490, Gcat, Eif3l, Ccdc134, Ndufa6, Siral2, 1810021B22Rik, Trabd, Gxylt1, Endou, Lmbr1l, Tuba1b, ENSMUSG00000116223, Cers5, Tmt1a, Gm16031, Acvrl1, Krt86, Aaas, Gm36246, Zfp263, Crebbp, Cdip1,
Nagpa, ENSMUSG00000087168, Litaf, Txndc11, Snx29, Top3b, Parl, Map3k13, 1300002E11Rik, Senp2, Etv5, Lpp, Cldn1, Hes1, Lsg1, Fbxo40, Timmdc1, Zbtb20, Ccdc191, Qtrt2, Tbc1d23, Nrip1, Gm49704, Cfap298, ENSMUSG00000116607,
Itsn1, Cryzl1, Atp5po, ENSMUSG00000087190, Runx1, Fam3b, Mx2, Zbtb21, Serac1, Gtf2h5, Tulp4, Fam120b, Rgmb, Gm5165, Riok2, Gm53028, Lix1, Lnpep, Zfp53, Zfp13, 9530082P21Rik, Kctd5, Traf7, Snord60, Rab26os,
Mrps34, Eme2, Antkmt, Fam234a, Itpr3, Gm49999, Hsf2bp, Rrp1b, Cd2ap, Cdc5l, B230354K17Rik, Hsp90ab1, Tbcc, Foxp4, Rftn1, Mpnd, Sh3gl1, Vapa, ENSMUSG00000073374, Yipf4, Birc6, Prkd3, Map4k3, ENSMUSG00000054957, Eml4,
Crem, Gm6225, Gm18763, Wac, ENSMUSG00000117505, Zfp521, Gm50035, Map3k2, Nrep, Gm10549, Fam53c, Pcdhgc3, Yipf5, Trim36, ENSMUSG00000103616, ENSMUSG00000117588, Synpo, Grpel2, 1500015A07Rik, Nedd4l, ENSMUSG00000114210, Gm37643, Cidea, B430212C06Rik, Mex3c,
Elac1, Smad7, Gm50209, Zfp516, Gm45871, 1810055G02Rik, Gm36608, Kmt5b, Tcirg1, Fibp, Sipa1, Rps6ka4, Stx5a, Tex54, Polr2g, Eef1g, Gm50345, Slc15a3, ENSMUSG00000118027, Patl1, Gm45116, 1110059E24Rik, Abhd17b, A930007I19Rik, Cstf2t,
Asah2, Stambpl1, Lipa, Pank1, Cpeb3, Marchf5, Hhex, Cep55, ENSMUSG00000069554, Gm27042, Tll2, Pgam1, Hoga1, Crtac1, Hps1, Erlin1, Oga, Armh3, 4930505N22Rik, Stn1, ENSMUSG00000097636, Rpp38, Camk1d, ENSMUSG00000087485, Gm37520,
Slc2a6, Wdr5, Gfi1b, Sptan1, Cntrl, Qtman, Acvr2a, Nmi, Cytip, Acvr1, Upp2, Cobll1, ENSMUSG00000086881, Galnt3, Gm28638, Ttc21b, Mettl5, ENSMUSG00000085735, Ubr3, Pdk1, Hoxd9, Gm28793, Itprid2, Frzb, Calcrl,
Selenoh, Kbtbd4, Ndufs3, Spi1, Ddb2, Dgkz, Hsd17b12, Gm10800, Elf5, Cstf3, ENSMUSG00000099470, Spred1, Eif2ak4, Ankrd63, Vps18, Spata5l1, Fbn1, ENSMUSG00000053615, Usp8, Sppl2a, Itpripl1, Stard7, ENSMUSG00000103957, Kcnip3, Mertk,
Zc3h6, Gm10762, Ckap2l, Gm14023, Vps16, Pced1a, Lzts3, Rassf2, Dstn, Xrn2, 3300002I08Rik, Fkbp1a, Defb25, Procr, Rab5if, 5430405H02Rik, Sack1d, Dbndd2, Dnttip1, Wfdc3, Snx21, Cd40, ENSMUSG00000085129, ENSMUSG00000083436, Snai1,
Gm20431, Peds1, Slco4a1, Ppdpf, Fndc11, Gmeb2, Rgs19, Gm37979, ENSMUSG00000103293, Zmat3, Noct, Gm37170, Gm42608, Pfn2, Slc33a1, Tiparp, 4931440P22Rik, Mir8120, Arhgef11, ENSMUSG00000093230, 1700113A16Rik, Pmf1, Arhgef2, ENSMUSG00000093390, Clk2,
Efna1, Pygo2, Cgn, Pogz, Arnt, Ctss, Rprd2, ENSMUSG00000087610, Gdap2, Wdr3, Csde1, Lrif1, ENSMUSG00000088185, Gm43435, Taf13, Wdr47, Extl2, Slc30a7, Alg14, Gclm, Prss12, ENSMUSG00000105784, Hadh, Adh5, Gm43724,
Pdlim5, Sh3glb1, Odf2l, Ccn1, ENSMUSG00000097183, Lrriq3, Fpgt, Nsmaf, Ripk2, Cpne3, C9orf72, ENSMUSG00000084828, Dnaja1, Mir207, Ube2r2, Sigmar1, Dnajb5, Tln1, Creb3, Lexis1, Tmem245, Ptbp3, E130308A19Rik, Bspry, Akna,
Tmem268, Tle1, C630043F03Rik, Haus6, Mtap, Ift74, Mysm1, ENSMUSG00000086251, ENSMUSG00000085710, Nfia, Gm12702, Oma1, Coa7, Cc2d1b, Gm12743, Kti12, Stil, Nsun4, Prdx1, Mutyh, Toe1, ENSMUSG00000095676, Foxj3, Hivep3, Macf1,
Psmb2, AU040320, Ncdn, Snora16a, Snhg12, ENSMUSG00000105911, Ptafr, Themis2, Dhdds, Mir700, Srsf10, Gm13006, Id3, ENSMUSG00000101493, Hspg2, Ece1, Pla2g2c, Ubxn10, Casp9, Dnajc11, Klhl21, Zbtb48, A430005L14Rik, Prkcz, Slc35e2,
Ube2j2, Gm16008, Cyp51, Fzd1, Gtpbp10, Srpk2, Nos3, Prkag2, Galnt11, ENSMUSG00000054116, Lmbr1, ENSMUSG00000097561, Slc35f6, Mir5625, Slc5a6, Atraid, AI839979, Gm10463, Fosl2, Yes1, Pisd, ENSMUSG00000081618, Uvssa, Letm1, Nsd2,
Tnip2, Sh3tc1, Stx18, Gm42555, Gm43176, Arap2, ENSMUSG00000093029, Tmem156, ENSMUSG00000106768, Rbm47, Gm26725, Fryl, Clock, Gm7467, Rest, Epha5, Stap1, Utp3, Mob1b, Rchy1, Thap6, ENSMUSG00000088949, Gm43147, Lrrc8b, Zfp326,
Gfi1, Gm43592, Dipk1a, Ccdc18, Tmed5, Tmem175, Gak, Tfip11, Gm9936, ENSMUSG00000107353, Fbxo21, Spring1, Rnft2, Atxn2, P2rx7, Vps37b, ENSMUSG00000106261, Snrnp35, Zfp11, Auts2, Gtf2i, Tbl2, Polr2j, Prkrip1, Cux1,
Epo, Gnb2, Fbxo24, Mepce, Zcwpw1, Ints1, Usp42, Smurf1, Slc46a3, Ubl3, Gm15409, ENSMUSG00000108207, Rfc3, Bet1, Cav1, Gcc1, Ahcyl2, Nup205, Ubn2, 8030453O22Rik, Ssbp1, Fam131b, Pdia4, Zfp775, Hoxa7,
Znrf2, Kbtbd2, ENSMUSG00000108080, Ppm1k, Nap1l5, Gm38114, Tex261, Nagk, Sfxn5, Cnbp, ENSMUSG00000107798, Sec61a1, Gm44430, Tmem43, Chchd4, ENSMUSG00000045095, Arl6ip5, Foxp1, Trnt1, Rad18, Ogg1, Gm15492, Brk1, Cand2, Hnrnpf,
Apobec1, Clec4n, Lpar5, Gapdh, Tigar, Tulp3, Gm26770, Clec2d, Smim10l1, Lrp6, Gpr19, 2810454H06Rik, Gm19434, Arhgdib, Tfpt, Prpf31, Tsen34, Mboat7, Tmem150b, Gm20715, Clcn4, Mir5620, Zscan22, Dact3, 9330104G04Rik,
Irf2bp1, Nkpd1, Pvr, ENSMUSG00000090075, Sertad1, Akt2, ENSMUSG00000108592, Zfp974, Pak4, Samd4b, Zfp383, Zfp82, Sdhaf1, ENSMUSG00000109049, Hcst, Hpn, Pop4, Gm28453, AI987944, Gm17102, Zfp715, Zfp175, Gm44818, Zfp719, Nr1h2,
Vrk3, Zfp473, Gm15545, Mrgpra9, Gas2, Atp10a, Chaserr, Akap13, Polg, ENSMUSG00000108599, Gm45206, Fes, Gm44851, Furin, Mex3b, Eed, E230029C05Rik, Picalm, 2310010J17Rik, Ddias, Prcp, Ints4, Gdpd5, Pold3, Mrpl48,
P2ry6, Pgap2, Nup98, Fhip1b, Dennd5a, Rras2, Arl6ip1, Il4ra, Sh2b1, Ypel3, ENSMUSG00000055323, Ppp4c, Maz, Zfp764, Orai3, Stx4a, Prss36, Mcmbp, Wdr11, Plekha1, ENSMUSG00000086108, Abraxas2, 9430038I01Rik, Chid1, Dusp8,
Mrpl23, Cars1, ENSMUSG00000086828, Tnfrsf22, Tnfrsf23, Mrgpre, Tpcn2, Cars2, Cul4a, Pcid2, Erich1, ENSMUSG00000074461, Plat, Ank1, Letm2, ENSMUSG00000043794, Ash2l, Pomk, Snord13, Leprotl1, Pcm1, Slc25a4, ENSMUSG00000100706, Hmgb2, Tmem192,
Gm45242, Psd3, Gm10033, Ndufa13, Yjefn3, Tmem161a, Pde4c, Nr2f6, Babam1, Mvb12a, Smim7, Tmem184c, ENSMUSG00000097174, Gm45449, Asf1b, Gm10644, Rad23a, Chd9, Aktip, ENSMUSG00000110524, Gins3, Tradd, Fbxl8, Fhod1, Ctcf,
Tsnaxip1, Ranbp10, Tango6, Sntb2, Cyb5b, Nob1, Hydin, Bcar1, Zdhhc7, A130014A01Rik, Banp, Gm27011, Def8, 2310022B05Rik, Disc1, Coa6, Gm10719, Gm10717, Cwf19l2, Sesn3, Endod1, Cwc15, Kdm4d, Smco4, Chordc1,
Zfp846, Mrpl4, Tyk2, Carm1, Ccdc159, Tmem205, Ecsit, Acad8, Thyn1, Jaml, Mir7086, Cep164, Mir34b, Mir34c, Poglut3, Hykk, Hmg20a, Peak1, Rpp25, Kif23, Map2k1, Spg21, Aph1b, Tpm1, Myo1e,
Rfx7, 4930509E16Rik, Arpp19, Eef1a1, Slc17a5, 4930554C24Rik, Ibtk, ENSMUSG00000103715, Dop1a, Rwdd2a, Pgm3, Syncrip, Morf4l1, ENSMUSG00000056418, ENSMUSG00000100522, Stag1, Msl2, Ppp2r3a, Cdv3, Parp3, Rrp9, Nicn1, Map4, Dhx30, Prss43,
Cmtm6, ENSMUSG00000052724, Plcd1, Acvr2b, Scn11a, Nktr, Plp2, Hdac6, Timp1, Ube2a, Tmem255a, Mcts1, Tmem185a, Maged1, Mir223hg, Snx12, Ogt, Diaph2, Huwe1, Prdx4, Mbtps2, Rbbp7, Asmt, Mybl1, Vcpip1,
Gm39590, Sgk3, Gm6195, Cops5, Cspp1, Gm38380, Tram1, Gm28095, Gdap1, Mcm3, Gm20587, Tram2, Kcnq5, Ogfrl1, Fam135a, Gm37580, Gm26418, Phf3, Ptp4a1, Prim2, 1700001G17Rik, Dst, Imp4, Vma22, ENSMUSG00000101223,
Arhgef4, Smim39, Gm33533, ENSMUSG00000103603, Inpp4a, Rev1, ENSMUSG00000103531, Rnf149, Map4k4, Gm16894, Il1r1, Il18rap, Slc9a2, ENSMUSG00000060424, Nck2, ENSMUSG00000100701, Wdr75, Gm8357, Gm37535, Stat4, Gm31812, Asnsd1, Gm28551, Asdurf, Coq10b,
ENSMUSG00000103030, Hspd1, Hspe1, Gm37760, Casp8, Tmem237, ENSMUSG00000097573, Bmpr2, Nbeal1, Nrp2, ENSMUSG00000100811, Creb1, ENSMUSG00000102140, Idh1, Ikzf2, ENSMUSG00000093956, Xrcc5, Gpbar1, Tmbim1, Gm37931, Catip, Slc11a1, Zfp142, Bcs1l, ENSMUSG00000093155,
Cyp27a1, Ankzf1, Atg9a, Asic4, Stk11ip, Epha4, Gm28386, Acsl3, Utp14b, Ap1s3, Nyap2, Agfg1, ENSMUSG00000093782, Trip12, Fbxo36, ENSMUSG00000087538, Gm37152, Cops7b, Atg16l1, Usp40, Ugt1a7c, Ugt1a6b, Ugt1a6a, Gm15369, Arl4c,
Sh3bp4, ENSMUSG00000101662, Gm38277, Gm28199, Ramp1, Scly, Ndufa10, Ankmy1, Gpr35, Sned1, Pask, Ppp1r7, Dtymk, Ing5, St8sia4, Pam, Zcchc2, Gm7160, Bcl2, Kdsr, Gm15391, Gm26080, Gli2, Ralb, Ptpn4,
Dbi, 3110009E18Rik, Actr3, Gm37772, Cxcr4, Il10, Gm37954, ENSMUSG00000099959, Fam72a, Ctse, Rab7b, Elk4, ENSMUSG00000088779, Rbbp5, 6030442K20Rik, Mdm4, Gm29257, Gm37368, Atp2b4, Tmem183a, Kdm5b, Ptprv, Arl8a, Gpr37l1, Ipo9,
Lad1, Tmem9, Gm37759, Gpr25, ENSMUSG00000104509, Gm18553, Cfh, Rgs2, Brinp3, Gm29514, Gm9687, Ptgs2os2, Tpr, Odr4, 2810414N06Rik, Rgl1, Gm46246, Dhx9, Rgs16, Glul, Teddm2, Mir8114, Ier5, Mr1, Xpr1,
Qsox1, Tor1aip2, Tnr, 4930523C07Rik, ENSMUSG00000104111, Mrps14, Cenpl, Dars2, Klhl20, Tnfsf4, Suco, Vamp4, Slc19a2, Gm37184, Rcsd1, Olfml2b, Atf6, ENSMUSG00000053925, Dusp12, Gm26620, Fcgr2b, Ufc1, Usf1, Cd244a, Gm37010,
Igsf8, Slamf9, Ifi209, Ifi208, Ifi207, Ifi204, Mndal, Ifi211, Ifi203, Or6k2, Psen2, Gm31728, H3f3a, Wdr26, Gm5533, Degs1, ENSMUSG00000102234, Susd4, Mia3, ENSMUSG00000104022, Gm37800, Iars2, Gm37785, Eprs1, ENSMUSG00000097261,
Rrp15, ENSMUSG00000097784, ENSMUSG00000097845, Batf3, Gm38161, Atf3, Gm37168, 1700034H15Rik, Traf5, Gm26879, Kcnh1, ENSMUSG00000094131, Hhat, Sertad4, Traf3ip3, Hsd11b1, A330023F24Rik, Gm16897, Cr1l, Esr1, Cnksr3, Nup43, Ppil4, Ginm1, Sash1,
Gm26674, Stxbp5, ENSMUSG00000112146, 4930598N05Rik, Gm48324, B230208H11Rik, Txlnb, Gm20655, Ccdc28a, ENSMUSG00000096977, Nhsl1, Gm48546, Ifngr1, Gm48189, Gm33728, Sgk1, E030030I06Rik, H60b, ENSMUSG00000097012, Rps12, Med23, Mir6905, Akap7, Epb41l2, L3mbtl3,
ENSMUSG00000112045, Arhgap18, Hint3, ENSMUSG00000088600, Hey2, Rwdd1, Gm48045, Calhm5, Dse, Tspyl4, Gm18729, Traf3ip2, Gm16364, Rev3l, Traf3ip2os1, Mfsd4b3-ps, Gm25613, ENSMUSG00000038491, Zbtb24, Cd164, Cep57l1, Sesn1, Scml4, Cd24a, Crybg1,
ENSMUSG00000075162, Prdm1, Gm47392, Gm47023, Grik2, Gm49339, Lilrb4b, ENSMUSG00000112766, Gm47917, Ccdc138, Micu1, ENSMUSG00000112592, Gm36750, Tbata, D830039M14Rik, Ppa1, Srgn, Dna2, Pbld2, Herc4, ENSMUSG00000045391, 1110002J07Rik, Gm26576, Cabcoco1, Rhobtb1,
ENSMUSG00000037747, Ube2d1, Cisd1, Rab36, Specc1l, Gm46234, Snrpd3, Gucd1, Ggt5, Ddt, Derl3, Zfp280b, Lss, Trpm2, Dnmt3l, Gm47976, ENSMUSG00000089533, Palm, Gm48495, Cnn2, Abca7, Stk11, Ndufs7, Gm15122, Uqcr11,
Csnk1g2, Sf3a2, Plekhj1, Tmprss9, Slc39a3, Zbtb7a, ENSMUSG00000053603, Hmg20b, Dohh, Gna15, Zfp938, Tdg, Glt8d2, Hcfc2, Txnrd1, ENSMUSG00000111514, Ric8b, Fhl4, Tmem263, Cry1, Abtb3, 1810014B01Rik, Nup37, Parpbp, Arl1,
Gm4925, Elk3, Gm17745, Mir331, Fgd6, Vezt, Gm49628, Gm16155, Cep83, Cep83os, Gm48874, Cradd, Mrpl42, Ube2n, Gm47719, Gm47718, Gm48507, Gm34574, ENSMUSG00000111923, Ppp1r12a, Pawr, Csrp2, Glipr1, Lgr5, Frs2,
4933411E08Rik, Cand1, ENSMUSG00000112716, Tbk1, Kics2, Rxylt1, Sros1, Mon2, Lrig3, Gm4178, Mbd6, ENSMUSG00000092593, ENSMUSG00000098057, Arhgap9, Lrp1, Stat6, Zbtb39, Atp5f1b, Snord59a, ENSMUSG00000111947, Baz2a, Rbms2, Gls2, Spryd4, Cs,
Coq10a, ENSMUSG00000088393, Gm29585, Esyt1, Erbb3, Gm9182, Sec14l2, Osm, Lif, Ascc2, Nf2, Kremen1, Xbp1, Urgcp, Ube2d-ps, Aebp1, Ykt6, Ddx56, Tbrg4, Hus1, ENSMUSG00000073145, Fbxo48, Eldr, Plek, Cnrip1,
ENSMUSG00000103828, Gm12026, Actr2, Cep68, Slc1a4, Aftph, ENSMUSG00000093168, Wdpcp, Mdh1, Sanbr, Gm12066, Mtif2, Rps27a, Clhc1, Eml6, Gm8098, Bod1, Nsg2, Stk10, Npm1, Rars1, ENSMUSG00000092889, Thg1l, Rack1, Gm25296,
Trim7, Cdk2ap1rt, Irgm1, Gm5431, Mgat1, Cnot6, Mapk9, Mgat4b, Hnrnph1, Rufy1, Col23a1, Nhp2, Sar1b, Jade2, Vdac1, Gm11188, Il13, Irf1, Carinh, Slc22a4, ENSMUSG00000086039, Lyrm7, Tnip1, Ccdc69, 4933424L21Rik,
Mrpl22, Zfp672, ENSMUSG00000087347, Rnf187, Trim11, 2310058D17Rik, Iba57, Arf1, Wnt3a, 1700007J10Rik, Rasd1, ENSMUSG00000098349, Drg2, Top3a, Smcr8, Usp22, Aldh3a2, Slc47a2, Prpsap2, Specc1, ENSMUSG00000081340, Cenpv, ENSMUSG00000085748, Zfp287, ENSMUSG00000086674,
ENSMUSG00000087058, Myh10, Slc25a35, Pfas, Snord118, Gm12306, Cntrob, Trappc1, Kcnab3os, Fxr2, Gm12309, Senp3, Tnfsf13os, Zbtb4, Acap1, 2810408A11Rik, Neurl4, Gps2, Ctdnep1, ENSMUSG00000105100, Phf23, Slc16a13, Bacc1, 4930544D05Rik, Eno3,
Gm12319, Zfp3, Rpain, Nup88, Derl2, Mis12, Nlrp1b, 9230020A06Rik, Spns3, Ccdc92b, ENSMUSG00000093164, Cluh, Gm28180, Wdr81, Myo1c, Cpd, Coro6, Gm10392, Myo18a, Pipox, Flot2, Eral1, Nek8, Tlcd1, Rpl23a,
ENSMUSG00000065676, Sarm1, Sebox, ENSMUSG00000085941, Evi2b, ENSMUSG00000070354, Evi2a, Gm25867, ENSMUSG00000084969, Mir193a, Utp6, Crlf3, Rhot1, Rhbdl3, C030013C21Rik, Rffl, Slfn8, Slfn10, ENSMUSG00000064856, AA465934, Ccl9, E230016K23Rik, Ccl3, Wfdc17, Ddx52,
Lhx1, Myo19, Pigw, Znhit3, Usp32, Bcas3os2, Tbx4, Ints2, Dhx40, Ypel2, Ska2, Prr11, Rad51c, Tex14, Mtmr4, Rnf43, ENSMUSG00000084796, Mpo, Mks1, Srsf1, Scpep1, Dgkeos, Mmd, Spag9, Mycbpap,
ENSMUSG00000089404, Tac4, Kat7, Gm11520, ENSMUSG00000085578, 4833417C18Rik, Hoxb7, Hoxb6, Gm11537, Gm11532, Cisd3, Pip4k2b, Mir8102, Snora21, Rpl23, Fbxo47, Gm11630, Rpl19, Erbb2, Nr1d1, Jup, Klhl11, Nkiras2, Kat2a, Stat5a,
Stat3, Atp6v0a1, Naglu, Rdm1, ENSMUSG00000065767, ENSMUSG00000064702, Dusp3, Cfap97d1, Mpp2, Hrob, Slc25a39, Fam171a2, Fzd2, Ccdc43, Gjc1, Mapt, Kansl1, ENSMUSG00000082706, Tlk2, ENSMUSG00000099681, Ddx42, Ccdc47, Nol11, ENSMUSG00000085245, Axin2,
ENSMUSG00000045065, Prkar1a, Abca6, Abca5, ENSMUSG00000087259, Gprc5c, Btf3-ps13, Cd300c, Jpt1, Unk, Trim65, Prpsap1, Septin9, Cbx8, Sgsh, Slc26a11, Mir1932, Rptor, Aatk, ENSMUSG00000043993, Bahcc1, ENSMUSG00000085501, Oxld1, Ccdc137, Fasn,
Foxk2, Sf3b6, Rdh14, Ddx1, Asap2, Ywhaq, Gm4419, Rrm2, Id2, Cmpk2, Rnaseh1, Sh3yl1, Acp1, Dus4l, Cog5, Hbp1, Pik3cg, Nampt, Atxn7l1, Polr1f, Tspan13, Crppa, ENSMUSG00000091007, Etv1, Lsmem1,
Gm17056, Ifrd1, Gm7008, Mir1938, Zfp277, ENSMUSG00000064489, Brms1l, Mipol1, Prps1l3, Sec23a, Gemin2, Pnn, Mia2, Mis18bp1, Gm31447, Klhdc1, Sav1, Timm9, 2700049A03Rik, Ppm1a, Mnat1, Prkch, Wdr89, Mir5135, Sptb,
Fntb, Max, Fut8, ENSMUSG00000112150, Gphn, Gm48226, ENSMUSG00000097729, Exd2, ENSMUSG00000044062, Plekhd1, Cox16, Med6, Zfyve1, Numb, Acot1, Gm40474, Dnal1, ENSMUSG00000113776, Zfp410, Gm47484, Abcd4, Isca2, Npc2, Prox2, Dlst,
Fos, ENSMUSG00000091942, Pomt2, Gm48873, Gpr65, Zc3h14, Gm47109, Foxn3, Gm26839, 1700064M15Rik, Gm47196, Psmc1, Calm1, Gm10432, Ccdc88c, Prima1, Asb2, Ddx24, Syne3, Gm47648, ENSMUSG00000088789, Mir3069, Vrk1, Ccnk, Setd3,
Eml1, Evl, Slc25a47, Gm27528, Ppp2r5c, Gm19605, Mok, 4921507G05Rik, Gm26912, Exoc3l4, Mark3, 2810029C07Rik, Gm15996, 5033406O09Rik, Pacs2, Tex22, Ighj1, Ighd4-1, ENSMUSG00000076655, Ighv14-2, ENSMUSG00000103271, Ighv9-2, Ighv9-3, ENSMUSG00000094694, ENSMUSG00000102502,
ENSMUSG00000102888, ENSMUSG00000103395, Ighv1-47, Ighv8-4, ENSMUSG00000094198, Ighv8-6, Ighv1-56, Ighv8-7, Ighv1-58, ENSMUSG00000102313, ENSMUSG00000102332, Ighv1-62-2, Ighv8-9, Ighv1-63, Ighv1-64, ENSMUSG00000106601, Ighv8-13, ENSMUSG00000106599, ENSMUSG00000096020, ENSMUSG00000094075, ENSMUSG00000094689, Ighv1-82, Ighv1-84, ENSMUSG00000093765, Cdca7l,
Sp4, ENSMUSG00000096107, Akr1c13, Gm48374, Idi1, Gm48574, Zmynd11, Gng4, B3galnt2, Tbce, B230303A05Rik, ENSMUSG00000076746, Gm19154, H3c10, ENSMUSG00000105014, H4c12, H1f5, H3c11, Gm11290, Gm11292, H2bc11, H2ac11, ENSMUSG00000105433, C230035I16Rik, H4c8,
Gm11335, H1f1, Carmil1, Cmah, ENSMUSG00000084788, Cdkal1, E2f3, Uqcrfs1, Exoc2, Nqo2, Ripk1, Serpinb6a, Gm47076, Tubb2b, F13a1, Gm47730, ENSMUSG00000100932, Gm47731, ENSMUSG00000100022, Gm47753, Gm47754, Dsp, ENSMUSG00000103789, Snrnp48, Eef1e1,
Gm47316, Tfap2a, Gm48192, Nedd9, Sirt5, Dtnbp1, ENSMUSG00000088203, 5033430I15Rik, Atxn1, Fam8a1, ENSMUSG00000089131, Dek, ENSMUSG00000097375, Gm37238, Card19, S1pr3, Sema4d, Gadd45g, Diras2, Drd1, Higd2a, Nop16, Cltb, Gprin1, Hk3,
Rab24, Rgs14, Grk6, Pdlim7, Ddx41, ENSMUSG00000114633, Gm47071, Gm25148, Spock1, Ubqln1, Mir7-1, Gm48384, ENSMUSG00000096212, ENSMUSG00000113626, Gm3325, ENSMUSG00000076246, Zfp935, Gm47584, Aopep, Fancc, ENSMUSG00000102282, Ercc6l2, Cdc14b, Prxl2c, ENSMUSG00000110393,
Zfp708, Zfp759, Zfp457, Zfp58, Zfp738, ENSMUSG00000044081, Zfp65, Fastkd3, Mtrr, ENSMUSG00000113790, Lpcat1, Exoc3, ENSMUSG00000112964, Zfp825, Gm49763, Gm47467, Gm47469, Arsk, Skic3, Gm31219, Mctp1, Adgrv1, Cetn3, ENSMUSG00000097793, ENSMUSG00000114372,
Mef2c, Ccnh, Rasa1, Edil3, Vcan, Mtx3, ENSMUSG00000093106, Lhfpl2, F2rl1, F2rl2, Gcnt4, Gm47577, Gm34388, Fcho2, Gm807, Naip1, Slc30a5, Gm41043, Cd180, Mast4, Erbin, Ppwd1, Cenpk, Adamts6, Shisal2b,
Kif2a, 3830408C21Rik, Pde4d, Mir1904, ENSMUSG00000114307, Gm38397, Gm15287, Gm15326, Slc38a9, Mtrex, Dhx29, Arl15, Ndufs4, Pelo, Gm10734, Parp8, Emb, Gm17509, 4833420G17Rik, Flnb, Fhit, Atxn7, Psmd6, Thrb, Gm48321,
Nr1d2, Rtraf, Nudt13, Ecd, Fam149b, 1810062O18Rik, Usp54, ENSMUSG00000099966, Zswim8, Vcl, ENSMUSG00000114352, Polr3a, ENSMUSG00000114288, Zmiz1, Gm47920, Slmap, Dennd6a, Arf4, ENSMUSG00000090861, Hesx1, Dcp1a, Sfmbt1, Stimate, Stab1, Sh3bp5,
Gm49252, Dph3, Oxnad1, Gm23946, Wdfy4, ENSMUSG00000115523, Arhgap22, Mapk8, Glud1, Bmpr1a, Gm17110, Ccser2, Tspan14, Txndc16, Gpr137c, Psmc6, ENSMUSG00000115275, Gmfb, Samd4, ENSMUSG00000115100, Mir378c, Gm18811, Atg14, Ktn1, Ttc5,
Tep1, Gm26782, ENSMUSG00000115312, Rnase12, Rnase6, Mettl17, Chd8, Gm43766, Tox4, Rab2b, Dad1, Abhd4, Slc7a7, ENSMUSG00000096030, Homez, Thtpa, Dhrs4, Carmil3, Tinf2, Gm49067, Sdr39u1, Cma2, Cpap, Zmym5, 2410022M11Rik,
Zmym2, Gjb2, Cryl1, Ift88, Lats2, Gm49361, Zdhhc20, Rcbtb1, Cab39l, Setdb2, Cdadc1, Mtmr6, ENSMUSG00000101797, Dleu2, Gm37820, Rnaseh2b, Ints6, Wdfy2, Mir8098, Elp3, Esco2, Dock5, Stc1, ENSMUSG00000114833, ENSMUSG00000114446,
Ccar2, Phyhip, Gm41206, ENSMUSG00000115085, Itm2b, Tpt1, Gm4285, Tsc22d1, ENSMUSG00000115092, Epsti1, Wbp4, Sugt1, Pcdh17, Gm49061, Gm49199, Tbc1d4, Commd6, ENSMUSG00000088971, Gm34589, ENSMUSG00000114980, Fbxl3, Ednrb, Spry2, Slitrk1, Abcc4,
Dzip1, Dnajc3, Gm9395, Gm49236, Tm9sf2, ENSMUSG00000085615, Pcca, Tmtc4, Card6, Rpl37, Ttc33, ENSMUSG00000087532, Gm20957, Rictor, Wdr70, Nipbl, Lmbrd2, Skp2, Il7r, Spef2, Prlr, ENSMUSG00000115151, Amacr, Npr3, Gm5144,
Sub1, Drosha, 6030458C11Rik, Fbxl7, Ank, Cct5, Atpsckmt, Polr2k, Gm23754, ENSMUSG00000115811, Ywhaz, Gm16137, Ubr5, Trps1, Mir1907, Eif3h, Ext1, Deptor, Gm9920, Mtbp, Mrpl13, Sntb1, Tbc1d31, Atad2, Fbxo32,
Gm15943, Tmem65, ENSMUSG00000097493, Pvt1, ENSMUSG00000098998, Cyrib, Asap1, Gm17140, Tg, ENSMUSG00000091412, Slc45a4, Arc, Top1mt, Naprt, Eppk1, ENSMUSG00000115946, Sharpin, Maf1, Vps28, Zfp647, Rbfox2, Myh9, Csf2rb2, Csf2rb, Tst,
Mpst, ENSMUSG00000116260, Gga1, Lgals1, Triobp, Galr3, ENSMUSG00000116287, Tmem184b, ENSMUSG00000106626, Josd1, Rpl3, ENSMUSG00000105167, ENSMUSG00000115962, Atf4, Enthd1, Grap2, Gm31462, 8430426J06Rik, Ep300, ENSMUSG00000080527, ENSMUSG00000103520, Aco2, Phf5a, Polr3h, Snu13,
Cenpm, Smim45, Smdt1, Naga, Mir3080, Mcat, Tspo, ENSMUSG00000115925, Gm49539, Lncppara, Cdpf1, ENSMUSG00000089680, Zbed4, Sco2, Lrrk2, ENSMUSG00000109770, ENSMUSG00000092978, 4833422M21Rik, Slc38a1, Pced1b, Rapgef3, Hdac7, Tmem106c, Senp1, ENSMUSG00000097150
